Organism: Mus musculus
Source: Enrichr library MGI Mammalian Phenotype 2017
Set type: genes associated with a phenotype

Genes (10):
Lipa, Sftpd, Hoxa5, Cftr, Npc2, Adgrf5, Cmklr1, Csf2, Lyz1, Hck

Set: MP:0008245 abnormal alveolar macrophage morphology
